CaMKIIbeta (calcium/calmodulin dependent protein kinase II beta)
Homo sapiens, KEA3, NetworKIN library

Content: substrates predicted by NetworKIN

Predicted substrates (157):
ACTN2 ACTN4 ADCY2 ADCY3 AGAP2 AKAP8 AKT1 APBA1 ARAF ARRB2 ATF4 ATP2A2 CACNA1S CACNB1 CACNG2 CACNG3 CACNG8 CAMK2B CAMK2D CCDC85A CD2AP CDC25C CFLAR CHRNA4 CNKSR2
COL4A3 CREB1 CREBBP CRTC2 CSNK1D CSNK1E CTNND2 CYP2E1 DCX DLGAP1 DLGAP3 DLX5 DMD DPYSL2 DRD2 EGFR EGR1 EIF4ENIF1 EP300 EPB41L1 EPB41L2 FOS GAPDH GATA4 GRIA1
GRIA2 GRIA4 GRIK1 GRIK2 GRIN2A GRIN2B GRIN2C GRIN2D GRM1 GRM3 HDAC4 HDAC7 HRAS HSPB1 IFNGR1 IL6ST ITGB1BP1 ITPKA ITPR3 JAK1 JAK2 KCNA4 KCND2 KCND3 KIF13B
KIF17 KIF4A LRPAP1 LRRC7 MAP2 MAP2K3 MAP2K6 MAP3K20 MAP3K4 MAP3K5 MAP3K6 MAP3K7 MAPK1 MAPK3 MAST3 MEF2C MEF2D MYLK MYOG NCAM1 NEFL NEFM NME1 NOS1 NOS3
NUMB NUP214 PDE1B PDE3A PDE3B PDE7B PDE8A PDE8B PIK3R1 PIN1 PLCB1 PLCB2 PLCB3 PLK1 PPARGC1A PPFIA1 PPP1CB PPP1CC PPP1R12A PPP1R1B PPP1R9B PPP3CA PRKAA2 PRKACA PRKAR1B
PRKAR2A PRKAR2B PVALB QDPR RAF1 RASGRF1 RASGRF2 RCHY1 RPH3A RRAD RYR1 RYR2 SLC2A4 SLC9A1 SRC SRF SRP72 STAT1 SYN1 SYNGAP1 TAOK2 TCAP TH TIAM1 TJP1
TNNI3 TRPV1 TSC2 ULK1 USP19 VIM YWHAB
